Disease: autosomal dominant intellectual developmental disorder 26
Species: Rattus norvegicus
Database: Rat Genome Database disease ontology annotations
Description: An autosomal dominant intellectual developmental disorder that has material basis in an autosomal dominant mutation of the AUTS2 gene on chromosome 7q11.22.
Identifier: DOID:0070056
Synonyms: autosomal dominant mental retardation 26; autosomal dominant non-syndromic intellectual disability 26; MRD26
Parent terms: is a autosomal dominant intellectual developmental disorder
Evidence codes: ISO sequence orthology; ISS sequence or structural similarity

Genes annotated directly (4):
- Ryr1 (ryanodine receptor 1): ISO from ClinVar PMID:11575529
- Mycbp2 (MYC binding protein 2): ISO from ClinVar PMID:25741868
- Kmt2d (lysine methyltransferase 2D): ISO from ClinVar PMID:25741868
- Auts2 (activator of transcription and developmental regulator AUTS2): ISO from OMIM; ISO from ClinVar PMID:17576681; ISS from MouseDO
